# serine/threonine protein kinase complex

Organism: Homo sapiens
Source: Harmonizome dataset COMPARTMENTS Curated Protein Localization Evidence Scores
Set type: cellular component
Association: protein-cellular component associations by integrating evidence from manual literature curation
Measurement: association by literature curation

A protein complex which is capable of protein serine/threonine kinase activity. (Gene Ontology, GO_1902554)

Genes (50):
- CCNT1 (cyclin T1)
- CDK9 (cyclin dependent kinase 9)
- CCNH (cyclin H)
- PRKACA (protein kinase cAMP-activated catalytic subunit alpha)
- GTF2H1 (general transcription factor IIH subunit 1)
- GTF2H3 (general transcription factor IIH subunit 3)
- GTF2H2 (general transcription factor IIH subunit 2)
- GTF2H4 (general transcription factor IIH subunit 4)
- PRKAR1A (protein kinase cAMP-dependent type I regulatory subunit alpha)
- PRKAR2A (protein kinase cAMP-dependent type II regulatory subunit alpha)
- AKAP4 (A-kinase anchoring protein 4)
- MNAT1 (MNAT1 component of CDK activating kinase)
- PRKAR1B (protein kinase cAMP-dependent type I regulatory subunit beta)
- CHUK (component of inhibitor of nuclear factor kappa B kinase complex)
- ERC1 (ELKS/RAB6-interacting/CAST family member 1)
- PHKG2 (phosphorylase kinase catalytic subunit gamma 2)
- PRKAB2 (protein kinase AMP-activated non-catalytic subunit beta 2)
- ACVR1C (activin A receptor type 1C)
- CDK7 (cyclin dependent kinase 7)
- IKBKB (inhibitor of nuclear factor kappa B kinase subunit beta)
- MMS19 (MMS19 cytosolic iron-sulfur assembly component)
- PRKACB (protein kinase cAMP-activated catalytic subunit beta)
- ACVR1 (activin A receptor type 1)
- IKBKG (inhibitor of nuclear factor kappa B kinase regulatory subunit gamma)
- ERCC3 (ERCC excision repair 3, TFIIH core complex helicase subunit)
- ERCC2 (ERCC excision repair 2, TFIIH core complex helicase subunit)
- PYCARD (PYD and CARD domain containing)
- PRKAG1 (protein kinase AMP-activated non-catalytic subunit gamma 1)
- PRKAG2 (protein kinase AMP-activated non-catalytic subunit gamma 2)
- PHKA2 (phosphorylase kinase regulatory subunit alpha 2)
- PYDC1 (pyrin domain containing 1)
- TRIM40 (tripartite motif containing 40)
- BRD4 (bromodomain containing 4)
- PRKAA1 (protein kinase AMP-activated catalytic subunit alpha 1)
- ULK1 (unc-51 like autophagy activating kinase 1)
- ENG (endoglin)
- ATG13 (autophagy related 13)
- TGFBR2 (transforming growth factor beta receptor 2)
- ULK2 (unc-51 like autophagy activating kinase 2)
- ULK3 (unc-51 like kinase 3)
- TGFBR1 (transforming growth factor beta receptor 1)
- PRKAR2B (protein kinase cAMP-dependent type II regulatory subunit beta)
- RAPGEF4 (Rap guanine nucleotide exchange factor 4)
- RAPGEF3 (Rap guanine nucleotide exchange factor 3)
- GTF2H5 (general transcription factor IIH subunit 5)
- PHKB (phosphorylase kinase regulatory subunit beta)
- PRKAG3 (protein kinase AMP-activated non-catalytic subunit gamma 3)
- GTF2H2C (GTF2H2 family member C)
- PHKG1 (phosphorylase kinase catalytic subunit gamma 1)
- PRKAB1 (protein kinase AMP-activated non-catalytic subunit beta 1)
